protein-containing complex assembly
Arabidopsis thaliana, Gene Ontology annotations

The aggregation, arrangement and bonding together of a set of macromolecules to form a protein-containing complex.

Identifier: GO:0065003
Synonyms: cellular protein complex assembly
Parent terms: is a cellular component assembly; is a protein-containing complex organization
Child terms with annotated genes: SRP-dependent cotranslational protein targeting to membrane, signal sequence recognition (2); tubulin complex assembly (6); signal complex assembly (1); photosystem II assembly (31); NADH dehydrogenase complex assembly (28); SCF complex assembly (2); NAD(P)H dehydrogenase complex assembly (10); COP9 signalosome assembly (6); cytochrome complex assembly (41); protein-RNA complex assembly (139); mitochondrial respiratory chain complex assembly (42); respiratory chain complex II assembly (3); proteasome assembly (15); pore complex assembly (1); clathrin coat assembly (18); photosystem I assembly (30); chaperone-mediated protein complex assembly (13); protein polymerization (36); protein complex oligomerization (67); kinetochore assembly (23); protein-DNA complex assembly (72); proton-transporting two-sector ATPase complex assembly (15); mitochondrial outer membrane translocase complex assembly (1); DNA repair complex assembly (3); ribulose bisphosphate carboxylase complex assembly (10); eukaryotic translation initiation factor 2 complex assembly (1); RNA polymerase I assembly (1); RNA polymerase II core complex assembly (1); RNA polymerase III assembly (1)
Aspect: biological process
Further genes annotated only to more specific terms: 556
Evidence codes: IDA direct assay; IEA electronic annotation; IMP mutant phenotype; TAS traceable author statement

Genes annotated directly (8):
- HCF136 (photosystem II stability/assembly factor, chloroplast (HCF136)): acts upstream of or within, IMP PMID:12459468
- AT2G34050 (ATP synthase F1 complex assembly factor): involved in, IEA
- ATL5: acts upstream of or within, TAS PMID:10480382
- ERD1 (Clp ATPase): acts upstream of or within, IDA PMID:21737456
- AT1G60460 (uncharacterized protein): acts upstream of or within, IDA PMID:26917763
- CP12-2 (CP12 domain-containing protein 2): involved in, IDA PMID:16258009; IMP PMID:17947231
- OXA1 (inner membrane OXA1-like protein): acts upstream of or within, IMP PMID:9450344
- FUS6 (COP9 signalosome complex subunit 1): acts upstream of or within, IDA PMID:11854419
